dorsal closure (GO:0007391)
Drosophila melanogaster, FlyEnrichr library GO Biological Process 2018

Set type: genes annotated to a Gene Ontology biological process

Genes (106):
Abl, Ack, alph, alpha-Cat, aop, arm, bsk, Btk, cbt, Cdc42, CG43324, chic, Cka, cno, Col4a1, cora, crb, cv-c, Dab, dib, dlg1, Dok, dpp, dsh, ed,
Egfr, emc, ena, FER, gbb, Ggamma1, Hakai, hep, Inx3, jar, Jra, jumu, kay, l(2)gl, Lkb1, lwr, Mad, mbc, Mbs, Mcr, mmy, msn, Mtl, Myo10A, mys,
N, Nmt, Npc1b, Nrx-IV, Pak, pcm, PDZ-GEF, peb, Pkn, pnr, POSH, puc, put, pyd, Rab11, Rab30, Rab5, Rac1, Rac2, Rala, Rap1, Ras85D, raw, rho, Rho1,
rib, Rok, Sac1, sad, scaf, scb, scrib, Sec61alpha, Shark, shd, shn, shot, sinu, slpr, spi, spo, Src42A, Src64B, srp, stck, step, Tak1, tkv, Traf4, Traf6,
tup, ush, Vav, wg, yrt, zip
